# 23132/87

Organism: Homo sapiens
Source: Enrichr library DepMap CRISPR GeneDependency CellLines 2023
Set type: genes whose CRISPR knockout reduces the fitness of a cancer cell line
Resource: https://depmap.org/

Genes (585):
MCMBP, HYCC2, ANKRD49, COG4, STX4, UBAP2L, BRAT1, RTN4IP1, DLD, DRAP1, ASCC3, WAC, RRN3, MRPL9, PDE12, H2BC17, UBE2S, PRPF39, PALB2, UBE2K, TOX4, HOXC5, IDH3A, CASC3, EARS2,
PDCD5, STEEP1, SDHAF2, PPP2R2A, GATAD2A, MDM2, BARD1, SAP130, COXFA4, TLCD1, PC, MRPS26, PNISR, DCTN1, MRPL58, ARHGAP11A, RPL6, KRT8, REV3L, CDC25B, SOCS5, HAPLN2, LRRC37B, C1QBP, HNRNPF,
RPSA, CIP2A, ATP5MC1, LCE1F, ARMC5, CEP85, MRPL40, MRPS2, PIGW, CMC1, PTCD1, EFR3A, ZNF273, PIK3R4, KATNB1, DCAF6, CACYBP, UBA6, MRPS31, SUGP2, CS, MRPL47, MT2A, RPIA, COA5,
SLC3A2, APC, SMARCD1, CLK2, DLST, RNASEH2C, IPPK, UFC1, KLF5, CHKA, NDUFB6, UAP1, GMNN, MED19, ZNF285, FCGR1A, DSTN, PHF12, SUCLA2, NARS2, RPL21, EXOC4, MCCD1, NDUFS1, SDHB,
FAF2, SLC4A7, MRPS25, RRAGC, OR4K1, MRPS18C, SHC1, ATP5ME, FBXO11, SPINT1, EP300, POLQ, KEAP1, KAT7, ORC2, MRPL19, MRPL28, NDUFA1, RFK, RRAGA, DHX30, PRKRIP1, IMMT, MRPL16, NDUFB5,
TAF4, SMIM7, MTERF3, MDC1, IST1, POLG2, LAMTOR4, RBM15, PIGS, AXIN2, TRUB2, RPL36A, UXS1, TOMM70, SINHCAF, MRPL18, CTC1, SLC20A1, CAMLG, UBE2Q1, PPM1D, COX6C, YAP1, NDUFS4, ZNF98,
RPL35A, POLR1G, NDUFAF2, SLC25A26, FAM50A, RPL22L1, KLHL11, METTL15, KCNA10, RNASEK, PIK3CA, RB1CC1, TEFM, POT1, PNKP, HSD17B10, DEFB108B, COG2, DNAAF5, MEAF6, H2AC7, MRPS28, PAK2, PCNP, PTK2,
MBTD1, TCF7L2, H2AC21, CNOT9, COX6B1, TXNRD1, NDUFB11, COX5B, SPTSSA, INTS14, SPAG5, PARS2, WDR73, TWNK, NDUFB8, COX19, HARS2, ZFR, CLCC1, TEN1, TXNDC9, RPUSD4, MED7, NDUFS2, RNASEH2A,
CACNB3, SPICE1, MT1X, YWHAZ, CIT, STXBP3, CWC25, PRRC2C, NDUFAF3, SOS1, GADD45GIP1, LCE2C, TAF1D, LGALS9B, PAQR6, NDUFV2, MYG1, MRPL13, C9orf78, HK2, CDK13, SCNM1, ARMC10, ILK, TRIR,
ATXN10, SMG1, MZF1, MPPE1, MRPL24, MIX23, NDUFA2, NDUFB2, MYBL2, FOXA1, HCFC1R1, NDUFA5, VTI1B, ATP13A1, MPV17L2, TSC2, THAP12, MRPL50, MDM4, SLC39A10, C8orf33, MMACHC, USP18, RPL7L1, NDUFC1,
TUFM, ISYNA1, ERAL1, HUS1, PIGH, SCG5, NGRN, CRTC2, ALDOC, FRG2C, CDC42SE1, EPC1, H2BC26, UMPS, COASY, MT1F, MRPL1, RBM18, SLC25A38, ORC3, FAAP24, PTAR1, UCHL5, PPIH, OR7G1,
PRORP, SMARCA4, NCOA6, BRCA1, MRPS17, COQ2, COX4I1, NSRP1, SLC30A9, LENG1, BOD1L1, TECR, QRSL1, LGSN, MSL1, POTEH, ZC3H13, ADSS2, SNRNP48, SAFB, MTRF1L, GLRX5, SRRD, EEF1A1, ATP5PO,
RTN3, SPRR1B, RAB10, PDSS1, BET1, MTHFD1, LIN7C, ATP5MC2, KRAS, ACACA, ODR4, FPGS, SNTA1, REM1, PPP6R3, ZNF658, RNF40, UBE2Z, PTTG1, DOLK, MARCHF5, MEMO1, HDHD5, GART, ANAPC13,
TUBD1, PSTK, TROAP, CBLL1, CDK6, SETDB1, ENSA, ZNF730, RHPN1, BCS1L, TMEM167A, CWF19L1, SLC7A1, ABRAXAS1, ATIC, RBM10, CYC1, TIPRL, DNAJC19, OR1E2, ZRANB2, GRSF1, CHTOP, MRPS18B, MEF2D,
TACC3, CORO6, UFM1, CAD, NOS1AP, WDR76, FRS2, MIMS1, RPL13A, NSMCE4A, ACSL3, COA3, NSUN4, GCSH, MRPL14, HNRNPA1L2, UQCRB, GATB, DHX35, GRAP, SP2, CPOX, SERINC4, WRN, CCDC12,
RPRD2, HEMK2, MRPS27, CNOT2, SP1, NMNAT1, NOA1, AARS2, HNRNPA1, RNF41, AGR2, RPL23A, CRYGD, UQCRQ, TRMT6, CEP97, LUC7L2, NDUFB1, ATP2B1, BRCA2, OR4K15, COIL, KMT2D, HNRNPR, HSF1,
MARCHF9, COQ10B, HIGD2A, NPM1, C17orf58, FASN, TIPARP, CA5A, TMSB10, WDR36, NDUFAF4, HYDIN, LARS2, NDUFB4, ARID1B, BAP1, POLR2M, DNAJA1, NAMPT, CD2BP2, UBA5, ARID2, PRCC, SLC7A5, PCBD1,
MRPS15, BNIP2, COX11, RDM1, ARPP19, CRIPT, THAP5, HDAC4, FERMT1, OSBPL9, SUZ12, OR1D5, EHMT2, BRAP, C18ORF21, ATP5MG, RNF168, RPL15, JMJD6, DDX19A, SNRPD3, ISCA1, COX10, TWF1, TSEN34,
GML, ELOF1, MRPS30, PRUNE1, UQCR10, AP3S1, PMM2, IMPDH2, TGIF1, WDR70, NDUFA13, VSIG8, SLC29A2, UFL1, RAB6A, PEAR1, ADAT3, OR10H1, HDAC1, MRPS7, CLPX, TMEM50B, MRPL44, UVRAG, VMA21,
ATP5PF, H1-2, TMEM41B, PRRC2A, NAA30, TMEM242, USE1, ZNF91, MRPS9, NPEPPS, VPS16, AURKAIP1, TRNAU1AP, ESCO2, MED10, KRTCAP2, MRPL48, CIRSR, NDUFA8, PTP4A1, DHODH, EMC4, MAPRE1, MRPL23, GTPBP8,
RICTOR, NDUFV1, TEDC2, KIF14, RTTN, RPS10, NFATC2IP, INTS4, PRKAG1, GSDMA, MRM2, H2AC8, PFDN4, CXXC1, MRE11, WARS2, POM121, TRMT10C, CLPB, GATC, POLG, BRK1, MRPS6, TIMMDC1, JUNB,
GPATCH1, RMI2, AK2, METTL17, BRD2, HSBP1, NRDC, DEPDC1, TRIM28, RPS2, DPY30, SLC25A5, HMGN1, KRTAP17-1, SACK1D, COA7, PFAS, CARM1, KRTAP21-1, EXOC8, SLC2A1, LCE3A, RCC1L, FOSL2, GUCA2A,
C3orf38, DROSHA, FARS2, UBE3D, CEP295, MRPL51, TSFM, SVBP, ARID4B, OR4D1, DICER1, FBLIM1, MRPL3, KIF18B, KDM8, HNF1A, MRPS35, NCKAP1, RIT1, KCTD10, ANKRD17, RARS2, YJEFN3, MRPL46, LLPH,
NASP, CSDE1, SFTA2, NAF1, LIAS, AGAP9, DRG1, GCN1, PIK3CB, ITPK1
